M.vlpaa
Caenorhabditis elegans, Alliance of Genome Resources curated wild-type expression

post-embryonic cell of pedigree M.vlpaa

Identifier: WBbt:0007184
Parent terms: is a post-embryonic cell

Genes expressed here (2):
- lin-12 (lin-12/Notch intracellular domain): (Nematoda Life Stage, in situ reporter) PMID:8647389
- sem-2 (Transcription factor sem-2): (Nematoda Life Stage, in situ reporter) PMID:21307099
